Ankyrin repeat-containing domain
Homo sapiens, Harmonizome dataset InterPro Predicted Protein Domain Annotations

Link: https://www.ebi.ac.uk/interpro/entry/IPR020683
Set type: protein domain
Association: protein-protein domain associations by sequence similarity to domain signatures
Measurement: association by computational motif search

Genes (245):
LOC102724631, SOWAHC, LRRK1, ESPN, ANKRD33B, TONSL, TRPC7, MIB2, ANK1, ANKDD1A, ANKRD33, FEM1B, FEM1C, ANKFN1, TRPC5, CAMTA1, NOTCH3, ASB12, ANKRD27, ASB5, ANKRD13B, TRPA1, CTTNBP2, TRPV2, BCORL1,
ASB18, ANKRD22, ASZ1, ANKRA2, ANKRD24, RFXANK, SHANK3, NRARP, POTEI, ANKRD46, EHMT2, ANKRD11, BANK1, ANKRD18A, KANK2, ANKRD28, ASB14, ANKRD52, TRPV3, ANKHD1-EIF4EBP3, AGAP6, ASB9, NFKB2, ANKRD62, GIT1,
ANKRD36, ANKS6, LRRK2, INVS, PPP1R16B, AGAP9, GIT2, DGKZ, ABTB1, CDKN2D, PPP1R12A, GLS, CDKN2A, PLA2G6, PPP1R12C, ANKLE2, ANKRD2, BCL3, RAI14, GPR75-ASB3, UACA, CDKN2B, ASB7, ANKIB1, ANKRD42,
ASB2, NFKBIB, SNCAIP, KANK3, AGAP3, POTEB2, SHANK1, TRPV1, ANKRD30A, ANKRD17, CAMTA2, EHMT1, TANC1, DGKI, TANC2, KANK1, MYO16, IBTK, ANKAR, ANKRD53, MTPN, KIDINS220, CLIP4, ZDHHC17, GABPB2,
ANKRD20A2P, ANKRD54, ASB17, KANK4, ANKRD1, ANKRD37, ANKS4B, NOTCH1, OSBPL1A, ANKRD26, ESPNL, ANKRD20A3P, ANKRD7, SOWAHB, BCOR, ANKRD50, ANKRD31, POTEG, NFKBIE, ANKMY1, POTEC, ANKZF1, RNASEL, GABPB1, ANKRD34C,
DAPK1, ANKK1, ASB10, ASB8, CLIP3, AGAP11, ANKMY2, ANKRD13C, ANKRD49, PPP1R27, YTHDC2, POTEE, ACAP2, HACE1, ASB1, ANKRD66, ANKRD9, ANK2, ASB16, NFKBID, NFKBIZ, CDKN2C, ANKRD23, CASKIN2, MPHOSPH8,
FEM1A, ASB6, PPP1R13L, TP53BP2, ANKRD20A1, TRPC3, ACAP3, MIB1, AGAP5, ASB11, TRPV6, TRPV5, ANKRD44, ANKRD55, POTEJ, ACAP1, ZDHHC13, POTEF, ANKRD29, GPANK1, NOTCH4, AGAP1, OSTF1, ABTB3, TRANK1,
ANKUB1, ASB13, ANKDD1B, AGAP2, ABTB2, CASKIN1, ANKRD16, TEX14, ACBD6, ANKFY1, SOWAHD, FPGT-TNNI3K, ANKRD65, ANKEF1, ANKRD34B, ANKRD39, ANKRD6, NFKBIA, POTEA, ANKS1B, BARD1, NFKBIL1, LOC100288966, TRPC4, NUDT12,
ANKRD45, ANKRD34A, ANKRD63, ANKRD13A, ANKRD30B, ASPG, POTEM, ANKS3, SLF1, CLPB, TNKS, NFKB1, ANKRD40, TNKS2, PPP1R13B, ASB4, TRPC1, ANKRD20A4P, ANKLE1, ANKRD61, TRPV4, TRPC6, PPP1R16A, PPP1R12B, ANKS1A,
ASAP2, USH1G, ANKRD10, ANKRD35, ASAP3, ASAP1, KRIT1, GLS2, ANKRD12, POTEH, ANKRD36B, AGAP4, NOTCH2, ASB15, ILK, FANK1, ANK3, DZANK1, PSMD10, HECTD1
